ZBTB7B (zinc finger and BTB domain containing 7B)
Homo sapiens, ChEA3 tissue library, skin

Content: genes co-expressed with the factor in samples of this tissue

Co-expressed genes (300):
EVPL, SACK1G, HIP1R, CDC42BPG, PKP3, PKP1, ARHGEF4, CEBPA, RAPGEFL1, SPTBN2, HR, TRIM29, RXRA, IFFO2, JUP, PLA2G4F, CASZ1, NBEAL2, EFNA3, RAB40C, CAMSAP3, PPL, PPP1R13L, RALGDS, SH3GLB2,
LAD1, IMPA2, LTB4R2, MINK1, HS3ST6, PPFIA3, KIFC2, EPHB6, EPHB3, TSNARE1, ANO9, BAIAP2, PLEKHN1, NOTCH3, ALS2CL, MAP3K6, PER1, ARHGAP27, CELSR2, ADAM15, B4GALNT3, SACK1H, PLEKHG5, GRAMD4, ACAP3,
PAK6, IL17RC, DUOX1, FGFR3, LY6D, FOXN1, ARHGEF10L, DMKN, CEP170B, BICDL1, CRYBG2, NHSL3, KLC3, TOM1L2, GPRIN2, DEGS2, SYTL1, ETS2, TENT5B, CLTB, EPS8L2, MYO18A, BICD2, VIPR1, MFSD2A,
KLF13, ESRP2, RARG, LLGL2, ULK3, CA12, SPSB3, GRHL3, GRK2, ARHGEF37, PHYHIP, NOTCH1, KCNK7, TMEM184A, BNIPL, DGCR2, JUNB, TOLLIP, RBBP8NL, AC007325.2, INAVA, KCTD15, CALML5, DNAJB2, NOD2,
PLCH2, TNK2, ANO8, MARK2, SACK1F, MKNK2, EPS8L1, SEPTIN5, GGT6, TMEM79, SBF1, MIB2, TINCR, IRX4, TACC2, IL17RE, LGALS7B, ZNF750, LYPD3, MAPK13, IL34, SCRIB, JMJD7-PLA2G4B, CNOT12, ITPR3,
DUOXA1, VPS51, SDC1, SPINT1, CYP4F22, AHNAK2, ARHGEF5, MYCL, PTK6, PLD2, DOCK6, SEMA3F, BICDL2, SLC27A4, ATG16L2, CALCOCO1, MYH14, PLA2G4B, PLXNB1, BRD1, KLK11, JAG2, ABHD17A, ZNF385A, KLF4,
EPN2, OPLAH, TEF, MROH1, HSD11B2, ACADVL, C2CD4D, GRB7, CRY2, ABLIM2, NAPRT, LIMK2, ARHGAP40, RP11-5A19.5, TMEM259, RTN4RL1, PIM3, PIM1, SEMA4A, ASPRV1, LMNTD2, PNPLA7, ANKRD35, IL36R, ASPG,
ATG9B, ELMO3, SLC37A2, LAMA5, BSPRY, DEF6, C6orf132, RHOV, MAPKBP1, COL17A1, NGEF, LDB1, KREMEN1, RNF225, PITPNM3, PPP2R2C, ZNF316, RP11-98L5.5, GJB3, FAM193B, SBSN, MNMIP1, TNFRSF18, CH507-42P11.8, IRX3,
NECTIN1, NR1D1, FURIN, DNM2, ALOXE3, ZSWIM8, PTK2B, ESPN, CUL9, TXNIP, SLC22A23, STIM1, SCAP, NIPAL4, PSAPL1, CCDC120, CARMIL3, TSKU, MOB2, HSPB1, TMEM63B, HDAC5, S1PR5, D2HGDH, TGM5,
WNT4, DACT2, CLDN1, KRT80, RP11-599B13.9, WNT3A, CLUH, KDM5C, ADGRF4, SMARCD2, ULK1, KHNYN, COXFA4L2, LFNG, TMPRSS13, ALDH3B2, FAT2, RGL2, ITPKC, GNA15, IL22RA1, CBLC, RASSF7, PLA2G4E, ZBTB7C,
ALDH3A2, ST14, LGALS7, NLRX1, KRT14, RORC, CELSR1, PWWP2B, GLTPD2, NOXA1, CERS4, NKPD1, DLL1, CTDSPL, NUMA1, PLEKHH3, ITPRIP, YBX3, AMN, TRIM7, MICALL1, COL7A1, PTPRF, IPPK, CDHR1,
RASAL1, DVL1, DEGS1, TGM1, ATP2C2, PARD3, PHRF1, LCE1C, SUN2, SUN1, PGLYRP3, KRT78, TNS4, LOC440461, EVPLL, TBC1D10A, KRT10, WDTC1, FBXL16, ACVR1B, CEBPD, EFNA1, SACK1C, SYNGR2, AP1G2
